Set: carnitine transport
Species: Homo sapiens
Database: Harmonizome dataset GO Biological Process Annotations
Description: The directed movement of carnitine into, out of or within a cell, or between cells, by means of some agent such as a transporter or pore. Carnitine is a compound that participates in the transfer of acyl groups across the inner mitochondrial membrane. (Gene Ontology, GO_0015879)
Link: http://amigo.geneontology.org/amigo/term/GO:0015879
Set type: biological process
Association: gene-biological process associations from curated gene annotations
Measurement: association by literature curation

Genes (13):
- ACACA (acetyl-CoA carboxylase alpha)
- ACACB (acetyl-CoA carboxylase beta)
- CPT1A (carnitine palmitoyltransferase 1A)
- CPT1B (carnitine palmitoyltransferase 1B)
- CPT2 (carnitine palmitoyltransferase 2)
- PDZK1 (PDZ domain containing 1)
- PRKAA2 (protein kinase AMP-activated catalytic subunit alpha 2)
- PRKAB2 (protein kinase AMP-activated non-catalytic subunit beta 2)
- PRKAG2 (protein kinase AMP-activated non-catalytic subunit gamma 2)
- SLC22A16 (solute carrier family 22 member 16)
- SLC22A4 (solute carrier family 22 member 4)
- SLC22A5 (solute carrier family 22 member 5)
- SLC25A20 (solute carrier family 25 member 20)
